Gene set: Cerebral nuclei
Species: Mus musculus
Database: Enrichr library Allen Brain Atlas
Set type: genes expressed above or below the brain average in a brain structure
Resource: http://www.brain-map.org/

Up-regulated or higher (301):
Otulinl, Ppp1r16b, Gnb5, P4ha1, Nedd4l, Zfp385b, Cap1, Tmem88, Hexb, Crybg3, Fam171a1, Nrg2, Man1a, Spock3, Speg, Acvrl1, Ca11, Avil, Pou3f4, Fbxl16, Ppp1ca, Ttyh1, Thsd7a, Sema5b, Rasgrp2,
Tet1, Flrt3, OR11L1, Arf3, Ngef, Sowaha, Cdhr3, Filip1, Traip, Tpst1, Lingo3, Mn1, Gpr88, Lpl, Spry2, Egr1, Pde7b, Id4, D5Ertd579e, Lmo7, Sh3rf2, Npy2r, Tiam2, Gad1, Opn1sw,
Mef2a, Pde8b, Caln1, Gpr83, Spata13, Pik3c2b, Neto1, Rap2b, Npas2, Vrk1, C2cd2l, Strn, Grm3, Slc2a13, Kcnq5, Plxnd1, Acy1, Akap1, Smarcd3, Arpp21, Rragd, Slc6a6, Gad2, Ccng2, Sox8,
Dock4, Myo1b, Dgat2, Slc35d3, Cbr3, Dpy19l3, Tyrp1, Kcnk2, Smpd3, Clip4, Ano2, Arg2, Kcnj2, KIAA1462, Actn1, Dolpp1, Cacna2d3, Rps6ka5, Rem2, Gabra4, Ric8b, Serpine2, Fam110b, Tyro3, Kdm3a,
Tbc1d8, Aqp2, Lrrk2, Phactr1, Dgkb, Plk2, Scube3, Tmod1, Lmo2, Tacr1, Cnst, Plcb1, Dock10, Efhc2, Erlin1, Efs, Shb, Ca12, Acvr1c, Kcnab1, Sun2, Ptpn5, Slk, KIAA1211L, Rin1,
Pcdhga10, Ntrk1, Grk5, Slc17a8, Wnt2, Plcl2, Elmod1, Gng7, Serpina9, Coch, Ddx5, Ppp1r2, Ivns1abp, KIAA1324, Dlx6, Zfyve28, Cyld, Rgs7bp, Slc10a2, Spc24, Lhx6, Bcr, Chrm4, Abcc6, Unc79,
Bcl11b, Frmd8, Adora2a, Meis2, Htr1b, Itga5, Rarb, Rcn1, Srm, Cebpd, Slc2a12, Pbx3, Spata2l, Tnfrsf8, Kazn, Smad4, Ppp1r1b, Klhl2, Gata3, Dgkh, Tesc, Stk26, Arhgef9, Hpca, Cdc42ep3,
Cacnb1, Wdr17, Ctnna1, Cd4, Itgb1bp1, Sh2d5, Ptk2b, Penk, Chmp1b, Tomm70a, Tac1, Gcnt2, Sytl5, Wfs1, Gnal, Kcnip2, Galnt13, Ryr1, Sesn3, Rasgef1a, Pttg1ip, Prkar2b, Ippk, Slc4a4, Rgs9,
Gadd45b, Gnb4, Pdpk1, Scn4b, Dzip1l, Syt14, Tle4, Or8i2, Gripap1, Itpr1, Rbfox1, Smg5, St8sia3, Apln, Nts, Lzts1, Pard3, Chst15, Sertad4, Cpne5, Ablim2, Pdyn, S100pbp, Inf2, Dlgap3,
MGC50722, Rnasel, Rasd2, Baiap2, Otof, Gprin3, Gpr6, Sorbs1, Foxo1, Arpp19, Emx1, Mnx1, Hoxb8, Gucy1a1, Gabrg3, Gsg1l, Rgs2, Rasgef1b, ATP5J2-PTCD1, Ppp3ca, Plekha5, Doc2b, Prkcb, Kcna5, Cdk19,
Rgs20, Kcna4, Zswim6, Ppp4r4, Dgki, Egr3, Klf9, Ppp2r2a, Mme, Ppp1r7, Arl4d, Usp28, Rxrg, Drd1, Ccnd2, Prkch, Pde10a, Oprd1, Cacna1h, Adcy5, Dach1, Gjd4, Usp3, Osbpl8, Nup93,
Zdhhc14, Drd2, Tsen34, Ccm2, Alcam, Gabrd, Sipa1l1, Slc41a1, Col6a1, Egr4, Nanos1, Cuzd1, Necab2, Ppp1r9a, Pmepa1, Six3, C3ORF70, Mchr1, Pcp4, Rps6ka4, B3gnt2, Cacng4, Gpr155, Cnr1, Kcnj4,
Lca5

Down-regulated or lower (300):
Grp, Aard, Abhd8, Ablim1, Acad9, Acss2, Adamts2, Adamtsl2, Adcy8, Adcyap1, Agap3, Agrn, Aifm3, Akap12, Akap8, Aldh1a2, Aldh7a1, Ankrd33, Ankrd9, Ano10, Apba1, Apc2, Aqp9, Arhgap12, Arhgdig,
Arid5b, Arpc2, Atg2b, Atp13a2, Atp9b, Auh, B3gat3, B4galt5, Barx2, Bcl7b, Bend6, Bex3, Blmh, Btd, C15ORF27, C16ORF13, C17ORF53, C2cd2, C2ORF42, Camsap3, Carmil2, Cars1, Ccdc136, Ccdc61, Cct8,
Cd83, Cdan1, Cdc7, Cdh22, Cdk2ap1, Cdkl1, Cdkn1a, Cdkn2b, Cdr2l, Cds2, Cept1, Chst8, Ciao1, Clasp1, Clcn7, Clgn, Clybl, Cmtm4, Cog5, Cpne1, Cr1l, Crlf2, Csdc2, Cstb, Ctif,
Cttn, Dand5, Ddx55, Dennd4b, Depdc5, Dgcr2, Dtx1, Dvl3, Dync1i1, Eaf1, Eif1b, Eif3f, Eif3k, Elovl6, Elp3, Emb, Eml2, Ensa, Ephb3, Ets1, Exog, Exosc4, Fam98b, Fau, Fgf23,
Fgfr3, Fggy, Fkbp4, Flnb, Flt3, Fzd8, G6pc3, Galnt1, Gbf1, Ghsr, Gjb6, Glrb, Glrx, Gmps, Gpaa1, Gpr137, Hax1, Hcrtr1, Hdac7, Hdhd2, Hectd2, Hes3, Hexim2, Hjurp, Htra2,
Idua, Ift81, Iqsec1, Irx2, Jag2, Kat5, Kat8, Kbtbd3, Kcnj8, Kifc3, Klc2, Klc4, Klhdc10, Klhl34, Kndc1, Lamtor2, Laptm4a, Lifr, Lig3, Lsamp, Map2k3, Map4k2, Mapk13, Marchf8, Mast1,
Mast4, Mastl, Med18, Mfsd12, Mfsd6, Mmaa, Morf4l1, Mrpl22, Mrps22, Mtch2, Mthfsd, Mtss1, Mul1, Myb, Nap1l3, Nap1l4, Ndufb4, Nectin1, Nefh, Nkrf, Myc, Nop53, Nr2e3, Nrbp1, Nrn1,
Nsun4, Ntng1, Ociad1, Optn, Pak4, Pam16, Pank4, Paqr7, Pdk3, Pgap4, Phlpp2, Pip4p1, Pip5kl1, Pkd2l1, Pak1, Pla2g7, Plcxd2, Plg, Podxl2, Poglut1, Polr3k, Ppard, Pparg, Ppm1a, Ppm1g,
Prkar2a, Prkn, Prkra, Prmt7, Prune2, Psmf1, Pstk, Rbm38, Relb, Rere, Rwdd2a, Rxylt1, Scand1, Scgn, Scnn1g, Sec24a, Sec24b, Sfn, Sgo2a, Siglece, Slbp, Slc20a1, Slc27a4, Slc36a4, Slc38a12,
Slc38a2, Slc39a9, Slc4a8, Slc61a1, Slc6a9, Smarcd2, Smyd2, Snap91, Sncg, Snrnp35, Snx32, Sprr1a, Sptlc2, Sri, Srp19, Srprb, Ssbp1, St3gal3, Stat1, Stat3, Stmn2, Stxbp1, Suds3, Suox, Syt13,
Szt2, Taf1d, TAZ, Tcea2, Tcea3, Me1, Tcp11l1, Tead1, Tgfb3, Tie1, Tmem145, Tmem150c, Tonsl, Tpra1, Traf2, Traf5, Traf7, Trmu, Tsc22d4, Tsen2, Tspan17, Tspan6, Ttc4, Ttll5, Tubd1,
Tulp4, Tymp, Ubr4, Upf2, Usp53, Usp8, Utp3, Vamp1, Vegfb, Veph1, Vps18, Vwa5b2, Wdr77, Whamm, Wnt8b, Yars1, Ypel4, Ywhaq, Zbtb24, Zbtb4, Zcchc17, Zcchc2, Zfhx4, Zfp24, ZNF790
